acetyl-coa transport
Homo sapiens, Harmonizome dataset GO Biological Process Annotations 2015

The directed movement of acetyl-CoA into, out of or within a cell, or between cells, by means of some agent such as a transporter or pore. Acetyl-CoA is a derivative of coenzyme A in which the sulfhydryl group is acetylated; it is a metabolite derived from several pathways (e.g. glycolysis, fatty acid oxidation, amino-acid catabolism) and is further metabolized by the tricarboxylic acid cycle. It is a key intermediate in lipid and terpenoid biosynthesis. (Gene Ontology, GO_0015876)

Link: http://amigo.geneontology.org/amigo/term/GO:0015876
Set type: biological process

Genes (1):
SLC33A1
